# PMC3707615 F5

Organism: Homo sapiens
Source: Enrichr library PFOCR Pathways 2023
Set type: genes read from a pathway figure of a published paper
Resource: https://pfocr.wikipathways.org/

Genes (9):
- ATF3 (activating transcription factor 3)
- ATM (ATM serine/threonine kinase)
- ATR (ATR checkpoint kinase)
- EGF (epidermal growth factor)
- EGFR (epidermal growth factor receptor)
- MDM2 (MDM2 proto-oncogene)
- NGF (nerve growth factor)
- NGFR (nerve growth factor receptor)
- TLR4 (toll like receptor 4)

Study: PMC3707615
